# retina vasculature morphogenesis in camera-type eye

Organism: Xenopus laevis
Source: Gene Ontology annotations
Aspect: biological process
Evidence codes: ISO sequence orthology

The process in which the vasculature of the retina is generated and organized.

Genes annotated directly (1):
- fzd4.S (frizzled class receptor 4 S homeolog): acts upstream of or within, ISO PMID:11044615

Identifier: GO:0061299
Synonyms: retinal vasculature morphogenesis
Parent terms: is a anatomical structure morphogenesis; part of retina vasculature development in camera-type eye
Child terms with annotated genes: retinal blood vessel morphogenesis (1)
